Organism: Mus musculus
Source: Enrichr library MGI Mammalian Phenotype Level 4 2024
Set type: genes associated with a phenotype
Resource: http://www.informatics.jax.org/

Genes (9):
Tfap2a Gli2 Ednra Ift140 Ece1 Fgfr1 Gsc Prrx1 Foxi3

Gene list: Absent Tympanic Ring MP:0003138
